Organism: Homo sapiens
Source: DisGeNET, all sources
Class: Disease or Syndrome

Score 0.3 or more (58):
ANXA3, CFB, PRDM1, BLK, C1QA, CAT, SIGLEC6, CLU, CR2, CRP, CSK, CTLA4, DNASE1, DNASE1L3, ETS1, FCGR2A, FCGR2B, HLA-DQA1, HLA-DRB1, IL4, IL6, IL10, IL12B, IRF5, ITGAM,
PDCD1, PRL, PTGS2, STAT4, TCF7, TERT, TLR5, TNFAIP3, TNFSF4, SYNGR1, SH2B3, RASGRP1, TNIP1, IKZF1, CD226, TREX1, CLEC16A, RASGRP3, PTPN22, IL21R, DEF6, IRAK4, BLTP3A, PXK, BANK1,
PHRF1, IL21, IFIH1, P2RY12, SLC15A4, JAZF1, PCNX3, NCF1

Score 0.1 to 0.3 (1):
MIR196A2

Disease: Libman-Sacks Disease
UMLS: C0242380
